# TG(20:3n6/14:1(9Z)/20:3n6)

Organism: Homo sapiens
Source: Harmonizome dataset HMDB Metabolites of Enzymes
Set type: metabolite
Association: protein-metabolite associations by manual literature curation
Measurement: association by literature curation

Genes (34):
CEL, MOGAT1, MTTP, CPT1A, DGAT1, PNPLA3, APOC3, PNLIP, PNPLA4, PNLIPRP2, SLC27A1, LIPE, LIPG, CES1, LIPF, LPL, P4HB, PNLIPRP1, CETP, LIPC, MOGAT2, APOE, MGLL, APOA4, PLB1,
APOB, DGAT2, LIPA, CD36, APOA1, CPT2, APOA5, MOGAT3, CPT1B

Link: http://www.hmdb.ca/metabolites/HMDB53737
